Organism: Homo sapiens
Source: miEAA, miRPathDB GO Molecular function mature

microRNAs (2):
- hsa-miR-3201
- hsa-miR-4791

microRNA set: hydro-lyase activity
